histone H3K9 trimethyltransferase activity
Danio rerio, Gene Ontology annotations

Catalysis of the reaction: L-lysyl9-[histone H3] + 3 S-adenosyl-L-methionine = 3 H+ + N6,N6,N6-trimethyl-L-lysyl9-[histone H3] + 3 S-adenosyl-L-homocysteine. This reaction is the successive addition of three methyl groups to the unmethylated lysine residue at position 9 of histone H3, producing histone H3K9me3.

Identifier: GO:0140949
Synonyms: histone H3K9 mono/di/trimethylase activity; histone H3K9 trimethylase activity; histone lysine N-trimethyltransferase activity (H3-K9 specific)
Parent terms: is a histone H3K9 methyltransferase activity
Aspect: molecular function
Evidence codes: IEA electronic annotation; ISS sequence or structural similarity

Genes annotated directly (1):
- prdm9 (PR domain containing 9): enables, IEA; ISS
